exocrine cell
Danio rerio, FishEnrichr library Phenotype GeneRIF

Set type: genes linked to the term through PubMed papers that mention both

Genes (10):
ptf1a leg1.1 nom1 lnx2b lnx2a jag1b cftr jag2b nr5a2 epas1b
